# Epilepsy, Frontal Lobe

Organism: Homo sapiens
Source: Comparative Toxicogenomics Database

Marker or mechanism genes (4):
- KCNT1 (potassium sodium-activated channel subfamily T member 1): PMID 23086396
- CHRNB2 (cholinergic receptor nicotinic beta 2 subunit): PMID 14996991
- CHRNA4 (cholinergic receptor nicotinic alpha 4 subunit): PMID 12823585, 14996991, 17881519
- SLC4A10 (solute carrier family 4 member 10): PMID 18413482

Identifier: MESH:D017034
